# GOBP_INTERLEUKIN_33_MEDIATED_SIGNALING_PATHWAY

Organism: Homo sapiens
Source: MSigDB 2026.2.Hs, GO biological process

interleukin-33-mediated signaling pathway

Members (8):
IRAK4 IRAK1 IL1RAP MYD88 IL33R MAP3K7 TRAF6 IL33

Exact source: GO:0038172
